Organism: Xenopus tropicalis
Source: Gene Ontology annotations
Aspect: biological process
Evidence codes: IBA biological aspect of ancestor; IEA electronic annotation; ISS sequence or structural similarity

Genes annotated directly (1):
- dis3l2 (DIS3 like 3'-5' exoribonuclease 2): acts upstream of or within, ISS; IEA | involved in, IBA

GO term: miRNA catabolic process
The chemical reactions and pathways resulting in the breakdown of miRNA, microRNA, a class of single-stranded RNA molecules of about 21-23 nucleotides in length, which regulates gene expression.
Identifier: GO:0010587
Synonyms: microRNA catabolic process
Parent terms: is a RNA catabolic process; is a miRNA metabolic process
